ETHYL EICOSAPENTAENOIC ACID
Homo sapiens, DGIdb

Targets (4):
- PPARD (peroxisome proliferator activated receptor delta): TdgClinicalTrial
- PPARG (peroxisome proliferator activated receptor gamma): TdgClinicalTrial
- PTGS1 (prostaglandin-endoperoxide synthase 1): TdgClinicalTrial
- PTGS2 (prostaglandin-endoperoxide synthase 2): TdgClinicalTrial
